Organism: Danio rerio
Source: Gene Ontology annotations
Aspect: biological process
Evidence codes: IBA biological aspect of ancestor

Genes annotated directly (3):
- cttnbp2nla (CTTNBP2 N-terminal like a): involved in, IBA
- luzp1 (leucine zipper protein 1): involved in, IBA
- filip1l (filamin A interacting protein 1 like): involved in, IBA

GO term: protein localization to actin cytoskeleton
A process in which a protein is transported to, or maintained in, the location of an actin cytoskeleton.
Identifier: GO:1903119
Synonyms: protein localisation in actin cytoskeleton; protein localisation to actin cytoskeleton; protein localization in actin cytoskeleton
Parent terms: is a protein localization to cytoskeleton
